Organism: Homo sapiens
Source: Enrichr library Virus-Host PPI P-HIPSTer 2020
Set type: human proteins that interact, or are predicted to interact, with a virus or viral protein
Resource: http://phipster.org/

Genes (26):
APP BAG3 CDK2 CHERP CTNNB1 EP300 FN1 GRB2 H2AC4 H2AC7 H2BC21 H4C1 HLA-C MSN NPM1 PRPF40A SFN TCERG1 UBC UBD YWHAB YWHAE YWHAG YWHAH YWHAQ
YWHAZ

Gene list: Human adenovirus 23 DNA binding protein (gene: E2A)
